GW768505A
Homo sapiens, DSigDB

Evidence: kinase inhibitor profiling, GSK panel

Targets (25):
- CSF1R (colony stimulating factor 1 receptor): 9.82% of control activity at 1uM
- DDR2 (discoidin domain receptor tyrosine kinase 2): 12.65% of control activity at 1uM
- EPHA2 (EPH receptor A2): 12.12% of control activity at 0.1uM; 4.33% of control activity at 1uM
- EPHA3 (EPH receptor A3): 12.86% of control activity at 1uM
- EPHA4 (EPH receptor A4): 12.72% of control activity at 0.1uM; 12.36% of control activity at 1uM
- EPHB2 (EPH receptor B2): 14.33% of control activity at 0.1uM; 10.1% of control activity at 1uM
- EPHB3 (EPH receptor B3): 7.34% of control activity at 0.1uM; 0.27% of control activity at 1uM
- EPHB4 (EPH receptor B4): 3.37% of control activity at 1uM
- FLT1 (fms related receptor tyrosine kinase 1): 3.35% of control activity at 1uM
- FLT4 (fms related receptor tyrosine kinase 4): 1.64% of control activity at 1uM
- HCK (HCK proto-oncogene, Src family tyrosine kinase): 13.91% of control activity at 1uM
- HIPK4 (homeodomain interacting protein kinase 4): 11.24% of control activity at 1uM
- KIT (KIT proto-oncogene, receptor tyrosine kinase): 11.72% of control activity at 1uM; 4.01% of control activity at 1uM
- LYN (LYN proto-oncogene, Src family tyrosine kinase): 6.82% of control activity at 1uM; 5.2% of control activity at 1uM
- MUSK (muscle associated receptor tyrosine kinase): 3.43% of control activity at 0.1uM; -1.09% of control activity at 1uM
- NTRK1 (neurotrophic receptor tyrosine kinase 1): 1.61% of control activity at 1uM
- NTRK2 (neurotrophic receptor tyrosine kinase 2): 11.58% of control activity at 0.1uM; -0.54% of control activity at 1uM
- NTRK3 (neurotrophic receptor tyrosine kinase 3): 12.85% of control activity at 0.1uM; 1.5% of control activity at 1uM
- PDGFRA (platelet derived growth factor receptor alpha): 11.14% of control activity at 1uM; 13.77% of control activity at 1uM
- PTK2B (protein tyrosine kinase 2 beta): 9.0% of control activity at 1uM
- RET (ret proto-oncogene): 11.04% of control activity at 0.1uM; 5.33% of control activity at 1uM; 6.39% of control activity at 1uM; 12.18% of control activity at 1uM
- SRC (SRC proto-oncogene, non-receptor tyrosine kinase): 8.91% of control activity at 1uM
- STK10 (serine/threonine kinase 10): 8.69% of control activity at 1uM
- TEK (TEK receptor tyrosine kinase): 13.91% of control activity at 1uM
- TNK1 (tyrosine kinase non receptor 1): 14.66% of control activity at 1uM
